Disease: Paraneoplastic Cerebellar Degeneration
Species: Homo sapiens
Database: DisGeNET, all sources
UMLS: C0393534
Class: Disease or Syndrome

Score below 0.1, mostly text-mined (19):
CDR2, CDR2L, CDR1, CREB3, ALK, CA8, COX8A, CST3, ERBB2, FABP7, IFNG, MAZ, SOX2, ZIC1, TRAT1, ZIC4, TRIM9, MAS1L, TRIM67
